Phenotype: supernumerary incisors
Species: Mus musculus
Database: Mouse Genome Informatics, Mammalian Phenotype annotations of single-gene genotypes
Description: more than the usual number of incisors, normally consisting of two pairs, top and bottom, of the long teeth that are the most anterior and prominent in the jaw
Identifier: MP:0006369
Synonyms: increased incisor number
Parent terms: is a supernumerary teeth; is a abnormal incisor morphology

Genes whose perturbation gives this phenotype (4):
- di (duplicate incisors): di/di PMID:17247738
- Lrp4 (low density lipoprotein receptor-related protein 4): Lrp4<tm1Her>/Lrp4<tm1Her> PMID:20018657; Lrp4<tm2Her>/Lrp4<tm2Her> PMID:20018657; Lrp4<mdig-2J>/Lrp4<mdig-2J>
- Sp6 (trans-acting transcription factor 6): Sp6<tm1Yoya>/Sp6<tm1Yoya> PMID:18156176
- Sostdc1 (sclerostin domain containing 1): Sostdc1<shk>/Sostdc1<shk>
